Npm3
Mus musculus, miEAA, miRTarBase mature

microRNAs (5):
mmu-miR-682, mmu-miR-5101, mmu-miR-450b-5p, mmu-miR-1960, mmu-miR-129-5p
